Transcription factor: KCMF1 (potassium channel modulatory factor 1)
Species: Homo sapiens
Database: ChEA3, Enrichr query co-occurrence library
Content: the 300 genes that most often appear with the factor in gene lists submitted for enrichment analysis

Co-occurring genes (299):
NCOA3 BHLHE40 DDR2 CTDSP2 HOOK2 PDPK1 TRAF3 MRPS7 EPRS1 PXDN PRNP MRPS12 YWHAZ DHX15 SERBP1 RTN4 HOOK1 DNPEP SLC38A2 POLR1G EIF1 ITM2C LDHA GNPDA1 TFRC
HSPA9 LRIG1 CNBP FLNB VAPA DDIT4 HSPA8 RAD23B PTP4A1 CLTC PABPC1 PITRM1 ACTR3 UBC KLF6 ACTB NAP1L1 HNRNPU FTH1 HSPA5 GARS1 MLF2 PKM PTGES3 PPP1CB
HSP90AA1 TOMM20 JUN SQSTM1 ATP2A2 HSP90AB1 NAMPT GTPBP4 SLC25A21 PKN1 PICALM FEM1C POLR1B FXR1 ALDOA GAPDH EIF5 CSNK1A1 MBNL1 PCBP1 UBE2D3 ZFP36L1 ZFAND5 SLC2A1 NPM1
ANXA2 VDAC2 TXNRD1 KPNB1 ATF4 YWHAG MAPK6 ENO1 EEF2 EIF2S2 MTDH SLC3A2 CELSR1 RAN ETF1 PSMA7 MCL1 CUL3 MYH9 NEDD4L ENAH CDKN1A EGR1 HSPD1 IRF2BP2
LARP1 PTP4A2 AURKB MATR3 CSDE1 HNRNPA2B1 UGP2 LPP DDX3X VDAC1 PLPP3 YBX1 RAB10 PLPPR3 HNRNPK CDV3 AZIN1 ZFP36L2 TBL1XR1 TUBB2A CISD2 MAT2A YWHAE ID2 EIF4B
UBE2G1 ARF4 HIF1A VIM ACTG1 DEK IVNS1ABP PRDX5 CAPN2 EEF1A1 ACTN1 VEGFA LGALS1 HDGF PPM1A RBMS1 HSPA4 CCT4 NDRG1 CAPZB HMGA1 ATP1B1 KLF10 DUSP12 SET
PIGU PCDHB16 TNPO1 DYRK1A YWHAQ IFRD1 CCN2 MTHFD2 HNRNPC SRSF3 PRDX1 ASNS PGK1 PTMA SERPINB8 S100A10 TPM1 SGK1 SLC25A3 PHLDA1 NCKAP1 SLC7A5 NARS1 HHAT LASP1
USP7 NUCKS1 CD9 YBX3 ATL2 HSPH1 CAB39 CLIC4 IRS2 PSMD1 HMGB1 CYCS RAB1A NUCLEOLIN TPM3 TXNIP ITGB1 DUSP6 YY1 BZW1 DNAJB6 AGO2 RAB2A EIF4G2 SMAD2
CSTB MKNK2 NFE2L2 CHD2 CCT2 GOLPH3 EIF4A2 GDI2 SPAG9 CANX FANCA PPP2CA RACK1 AHNAK LRRFIP1 ERRFI1 GADD45A GHITM CORO1C CACYBP HSPB1 DLEC1 DDX21 FOXO3 PIK3R1
SUB1 APP TCP1 CITED2 EIF6 CD44 TARS1 MYC CDK6 PSAT1 RNF4 RNASE1 HNRNPD IPO5 ARL8B TSC22D1 KIF5B ARPC2 ATP1A1 SYNCRIP DPYSL2 XPOT LMNA GNB1 HERPUD1
AMD1 BASP1 TUBA4A SFPQ DNAJA2 PAFAH1B1 KPNA2 TUBA1C GCLM WNK1 UBE2K SRSF1 PUM2 EZR SARS2 ANXA1 STAT3 MAP4K4 CHEK2 TRIB1 RBM39 JARID2 PIM3 CEBPB ASPH
RAB7A LDLR TMPO SSR3 PSMD12 ADD3 NR3C1 GADD45B BNIP3L KLF9 MCM2 ATP5F1A MXI1 DSTN GPX4 CYRIB SLC38A1 GLUL SH3GLB1 KLF4 TPD52 SLC7A1 TMED2 UBL3
